regulation of rRNA processing
Danio rerio, Gene Ontology annotations

Any process that modulates the frequency, rate or extent of rRNA processing.

Identifier: GO:2000232
Parent terms: is a regulation of gene expression; is a regulation of RNA metabolic process
Regulates: regulates rRNA processing
Child terms with annotated genes: negative regulation of rRNA processing (1); positive regulation of rRNA processing (1)
Aspect: biological process
Evidence codes: ISS sequence or structural similarity

Genes annotated directly (1):
- ythdf2 (YTH N6-methyladenosine RNA binding protein F2): involved in, ISS

Further genes annotated to more specific terms (2):
kat2b wdr75
